microRNA set: regulation of mitotic nuclear division
Species: Homo sapiens
Database: miEAA, miRPathDB GO Biological process mature

microRNAs (19):
- hsa-miR-100-5p
- hsa-miR-149-5p
- hsa-miR-155-5p
- hsa-miR-192-5p
- hsa-miR-193b-3p
- hsa-miR-199a-5p
- hsa-miR-200c-3p
- hsa-miR-212-3p
- hsa-miR-215-5p
- hsa-miR-221-3p
- hsa-miR-29b-3p
- hsa-miR-30a-3p
- hsa-miR-34a-5p
- hsa-miR-4667-5p
- hsa-miR-4700-5p
- hsa-miR-574-3p
- hsa-miR-664a-3p
- hsa-miR-8089
- hsa-miR-92a-3p
